# respiratory chain complex II (succinate dehydrogenase)

Organism: Rattus norvegicus
Source: Gene Ontology annotations
Aspect: cellular component
Evidence codes: IBA biological aspect of ancestor; IEA electronic annotation; ISO sequence orthology; ISS sequence or structural similarity; NAS non-traceable author statement

A part of the respiratory chain, containing the four polypeptide subunits of succinate dehydrogenase, flavin-adenine dinucleotide and iron-sulfur. Catalyzes the oxidation of succinate by ubiquinone. Connects the TCA cycle with the respiratory chain.

Genes annotated directly (4):
- Sdha (succinate dehydrogenase complex flavoprotein subunit A): part of, NAS PMID:30030361; ISS; IBA; ISO
- Sdhb (succinate dehydrogenase complex iron sulfur subunit B): part of, NAS PMID:30030361; ISS; IEA; ISO
- Sdhc (succinate dehydrogenase complex subunit C): part of, NAS PMID:30030361; IBA; IEA; ISO
- Sdhd (succinate dehydrogenase complex subunit D): part of, NAS PMID:30030361; ISS; IBA; IEA; 1 more

Identifier: GO:0045273
Parent terms: is a membrane protein complex; is a respiratory chain complex; is a oxidoreductase complex
